Gene set: colon
Species: Homo sapiens
Database: Harmonizome dataset TISSUES Curated Tissue Protein Expression Evidence Scores
Description: The part of the large intestine that extends from the cecum to the rectum. (BRENDA Tissue and Enzyme Source Ontology, BTO_0000269)
Set type: tissue
Association: protein-tissue associations by integrating evidence from manual literature curation
Measurement: association by literature curation

Genes (1336):
SDCCAG8, DGCR6L, PPP1R26, CCL24, MTDH, SVEP1, NLRP3, PIGG, AMT, GLB1, DEPP1, TMC7, CXCR3, ACTN1, PAPSS2, ICA1, RGS14, BEST2, MED18, PSMB6, ZNF3, ZNF468, SMUG1, SOD1, MYO5B,
LEO1, RSL1D1, NCF2, ZBTB20, SLC22A23, SCAPER, RAB1A, AP3B2, MISP, QPCTL, RNF185, RPL24, GADD45B, SMG8, GUCA2B, SMAD3, GTF2I, WSB2, HNRNPDL, P4HA3, LGALS9B, TDRD6, GSTP1, SLC22A2, GLO1,
DPYS, ARHGEF38, ZNF529, TRAF3IP2, ABCB6, RPS20, FAM161A, CNOT11, CDK10, SLC22A6, PEX19, MMP7, CGNL1, UBQLN4, DSG2, GNPNAT1, RNF111, CYTL1, PHETA2, TYMS, SEMA4A, PTBP1, PAX4, SND1, TMEM86A,
ACY3, YWHAB, YWHAG, GABARAPL1, FEM1C, CLNS1A, PYCARD, PSKH1, MPPED2, ZFAND1, SPINT2, TMED10, RANBP3, SLC28A1, GPA33, VIRMA, PPP2R5D, DEFB1, MT1M, CTNNA1, EPS8L3, KLK6, STAP2, KIF20B, PPP1CA,
TYW2, LNX2, ELMO3, FIG4, SAMD9, RNF38, DUSP6, ATP4B, LRPPRC, SGK2, GTF2IRD1, SAE1, VSIG2, TRIM39, PRPF6, MIR4315-2, SLC2A4, ALDH1A1, CNOT8, OGG1, SLC39A5, TRIOBP, PPP6R3, DAP3, USP34,
LYG1, SSR2, NOS2, TCF19, HPDL, TP53RK, SULT1A1, FBXL12, PMPCA, NOSTRIN, MTIF3, SFTA2, STARD3NL, PYGB, H2AC16, FOXRED2, KRT24, RPL37, SUMO1, ALAS1, NECAP2, SQLE, DNA2, AK2, SERPINA1,
PSG3, FAM114A1, WDR44, RETSAT, RGN, PTPRB, RPS10, ERC1, PARVB, TP53, RPS3, USP48, GIN1, ANXA10, KLKB1, SLC28A2, NEMF, LAMB1, STARD10, RASSF9, SPRTN, SLC22A12, DUS1L, MRPS11, NOXO1,
CLEC7A, ALG13, TXNDC12, MBTD1, MT1X, ZNF22, SMAGP, CFAP410, CASD1, FNTA, CHCHD2, PYCR2, RNASET2, CERS6, HLA-DRA, MUC3A, LSAMP, TMEM134, APOA4, ARHGAP29, EEF1AKMT3, SLC19A2, BLCAP, RNF43, DCDC2,
ESAM, LIF, ZNF280D, RASAL3, CD82, TLE1, AKAP7, FAM3D, FUT3, RBM28, SRSF1, SGIP1, FGFR3, SNX3, PPP1R12A, PRPF4, TRAF2, BTG1, ASS1, HYAL1, NR1H4, DVL2, APIP, CD177, DISP1,
TIGD6, RPL21, C16orf89, DUS2, ERAL1, ILK, TP53I11, TNS2, GDE1, SMPDL3B, TENT5A, FUT5, DNAAF5, TPD52, DPP9, COQ6, HSPA9, HMBS, MYCT1, TMPRSS4, PDIA3, TRIM8, BTN2A1, CCDC80, MOB2,
MSTN, MEPCE, ARFGEF3, RUVBL1, FHIT, NSUN4, CNPPD1, SIGIRR, REG4, POLR1A, ZNF496, ANXA9, CUX1, FAM234A, FAM151A, AK1, NTRK1, SLC23A3, NOX1, BSPRY, DNAJB2, AKR7L, ENC1, TRPM7, VTA1,
HMOX2, EEF1A1, GRAMD2B, POPDC2, PAMR1, KRT8, ASPM, ATAD3A, RNASEL, IARS1, AKR1C1, CALB2, EIF3L, FERMT2, LGALS9, GDA, PHF10, LYZ, SMARCC2, TFF2, HOXA9, ETS2, ARHGEF19, SCNN1A, MRPS12,
PRPS1, PHB2, RAB21, PTPRR, TMEM184A, DIDO1, PEDS1, GLMP, UCK1, SLC35D2, GSN, SLC16A9, ANAPC1, TRMO, SUMF2, ATP10B, HNRNPA0, SLC22A7, GAPDH, ARSB, SLC44A4, HMBOX1, CHP2, ISX, UBXN11,
RORC, CHCHD4, PFDN1, ARL15, OCLN, EZR, CDCA8, H2AC11, CNDP2, B3GALT5, LARP1, PGA3, JAK1, CDC25C, MIR4315-1, HABP2, AGTRAP, CEACAM1, SPRING1, ZNF217, FABP1, PTPN12, NAPEPLD, TP53I13, LGALS9C,
DEPTOR, CHST12, BOLA1, TRMT2B, ANXA2, ATP7A, AMDHD1, TRABD2A, FGFR1, PEDS1-UBE2V1, TSC22D3, TMEM80, IL15, SPDEF, ARSD, SLC30A9, NQO1, PPP1R21, NPHS2, SLC35B3, RAB22A, SLC17A5, EREG, ACTR3B, CDX2,
BARX2, FTL, RAB19, METTL25, SLC38A12, AEN, SLC30A5, UPP1, FAM3A, WDR55, G3BP1, CLDN3, TNFRSF21, INTS12, GFM2, YWHAZ, HFE, ZNF555, DEAF1, DNAJC10, CDCA4, CLCNKA, VPS33A, SP1, CDX1,
SHROOM3, UGT1A8, IL37, GADD45G, OTUD4, SOD2, SCAP, INSL5, MARS1, TBC1D2B, FMO1, EGF, KCNK15, EGLN3, LRRFIP2, POF1B, MECP2, GPATCH4, DCAF8, HPGD, TNIP1, RNF19A, VPS45, PTOV1, SLC61A1,
RP1L1, IL17RE, VRK2, IQCB1, P4HB, CTNNB1, MYO10, BTBD2, SMAP2, PCNX1, RELT, COL3A1, WARS1, CDKN2AIP, RHOJ, RPL39, STX3, KRT18, CREB3L1, TSPAN3, ACOX1, FRMD8, ITPKB, BCLAF3, FOXI1,
LGALS4, TPM3, CLDN7, HEPH, NOXA1, TRIM39-RPP21, KIF18A, PHC2, MUC13, KRAS, ATL2, PECR, TP73, MACC1, TCF7L2, ABCB5, SLC35B2, AHCYL2, PRSS8, LPCAT4, RPL26, MTRFR, CDH17, GAPVD1, FLVCR2,
PDZK1, ATXN2L, ZSWIM1, U2AF2, ITGB7, NLRP2, SLC39A14, CHEK2, KRTCAP2, GCHFR, HSPA8, FANCC, ZNF561, NMNAT3, TNFRSF10B, KIF21A, APTX, MS4A12, PPP1R14D, PDGFRA, ST3GAL4, ANKRD13C, TPI1, ACOT4, TUBAL3,
HOXD10, IGF2BP2, PPIL4, SLC44A3, PHOSPHO1, ALPG, ZNF250, MDM4, GANC, ATP8B1, LYRM1, RAB3IL1, SPINT1, HOXB5, TMEM200A, SNRNP25, SLC11A2, RPS6, INTS11, CLMN, CORO7, CLTRN, LAMTOR5, ASB8, EGLN1,
ATP11B, PRICKLE3, HAUS5, GOSR1, DNAJA3, CYP27A1, H1-0, CCKBR, TCEA3, GDPD2, PLK2, LAT, CNNM2, SLC25A16, TPST2, MRPL38, FBXL5, CNPY3, PODN, DCHS2, BKGD, MCM2, TM9SF2, PGK1, SLC22A11,
MYH14, CCL26, TFF3, NLRX1, FBXO22, CLEC18A, GSTM1, RHOF, TGFA, LRRC49, CTSZ, SNRPF, VPS52, TAF1B, ZWINT, TRMT2A, RPRD1A, FURIN, AHCYL1, QDPR, AGR2, KITLG, STK17A, THRAP3, TRMT1,
ABCF2, TUBB, GALNT12, CCDC92, IMMT, FBXL20, B3GALT1, RPLP0, SRRM1, PPHLN1, SERBP1, C6orf89, CDK5RAP3, ANKMY2, SLC35H1, MTAP, OGFOD2, RPL28, CSNK1G2, EI24, TM4SF20, TSEN15, TSKU, TNPO3, CSTPP1,
MAP2K2, ZNF524, LGALS8, CTSO, CALR, SUPT3H, TINAGL1, EDEM2, SRSF6, RBM15B, EIF4EBP1, RAP1B, DOCK2, ACADM, GUCY2C, DHRS4L2, GALE, ZNF212, SEMA4B, NMRK1, FGF19, EXOC3-AS1, DOK4, CARD6, HDAC11,
PPM1A, SLC14A1, PKP3, ERCC6L, AP1M2, OGT, ENO1, P4HTM, GRM8, SMAD2, SLC22A4, MUC4, CYB5R1, ATP8B2, UTP6, PLCD3, GDAP2, BIN2, OTUB1, PLAGL1, DOCK10, SLC28A3, ARHGAP8, BOLA3, HOXD9,
GOSR2, MELK, GKN1, ASCC2, GSDMB, VPS35, YIF1B, FLAD1, SLC29A1, SULF2, EEF1G, PMF1, SNRPA1, TM4SF4, FOXF1, TP53I3, FAAH2, AP3B1, DNHD1, PPP1R9A, MIOX, SURF1, STEAP3, GALNT11, CARD14,
DPY19L4, HDX, ZNF562, ISG15, DNAAF2, SRI, RPS18, RPS5, TSEN2, PTTG1IP, MRPL49, SLC23A1, PEX6, ACADL, MTHFD2, TASP1, ZNF586, TMTC3, CLDN4, SRRM2, SLC27A2, GOLGA2, ADIPOR2, DPH2, B4GALT4,
CA7, ASPN, SLC9A3, MYOM3, RNGTT, SYBU, PLEKHA1, OSMR, MDM2, SMYD2, ACBD4, MFSD6, NDUFB9, YY1AP1, MUC20, DHX32, GUSB, PTPN3, USH1C, TMIGD1, E2F5, TGM2, LRRC19, AFTPH, GTF2IRD2B,
TRIT1, CTDP1, SMCO4, C2CD4A, CACYBP, TSPAN13, TMBIM1, GIPC2, GLRX2, IFT38, POLR1D, YTHDF1, ADGRL3, RPL27A, SERPINA4, SMU1, DAO, TMEM39B, SLC47A1, MEP1A, SH3RF2, UMPS, SLC9A2, CXCL17, AQP8,
NIP7, AXL, KHNYN, ATXN7, NARS1, UBXN1, SDHA, TRIM31, CD151, ATIC, NAA35, CBLIF, RPL13, MED1, SMTN, WFDC2, CCL7, NAA16, MRPL34, ETV4, METTL18, SLC35A3, LTBP3, NUP62CL, SPATA7,
ZNF830, CALML4, MYH11, MLX, MRAP2, NUCKS1, AKR1C2, CARMIL1, RSAD1, PATZ1, CAMLG, INO80B, CASK, AQP2, ZFP64, SOD3, EIF6, RPL35A, ATPSCKMT, PSME3IP1, SLC35A2, DDX21, PYY, LGALS3BP, WDFY3,
LIME1, SRSF5, POGZ, ABCE1, FTH1, ENTR1, DENND1C, ABHD17A, E2F4, CLEC2B, CLCA1, CD164, DROSHA, ALDH1L1, GAL3ST2, EXOSC2, RPL9, COPZ1, ZDHHC3, HDAC8, AKNAD1, IRF2BP1, RBM8A, CLCA4, FERMT1,
DNTTIP2, CES3, STC1, UBE2S, DDAH1, PHF20L1, TSPAN8, HSPH1, SETDB2, SNAP47, RIPOR1, GREM2, ASMTL, PRDM10, NUP85, MTMR8, UBE2E1, TPM2, PARP8, ARHGEF17, ZNF821, FOXM1, NMUR2, BTF3, SEPTIN11,
ZNF616, ARHGDIA, STOML1, ESYT3, KLC3, NCBP3, SLC12A2, PAQR5, REL, SNX7, KRT7, PFN1, ZFP2, CWC27, PLD3, TYW1, TMEM252, CHORDC1, EWSR1, HERPUD2, TPM1, POU2AF3, EEF1D, LIPH, ANKRD49,
C1R, XPNPEP2, ETFA, IL12RB1, DYRK1B, PPP1CB, PLSCR1, NXPE4, PPP1R1B, MORF4, EPCAM, MGME1, UGT1A10, PCDH18, PGA4, TMEM184C, DHRS9, NAGPA, UBAP1, KIF16B, ADCK5, ALDH9A1, GADD45A, PEX26, ZNF394,
CCHCR1, CTSL, ATP8B4, EDN2, ANXA3, PLEKHA3, ABCC3, NDUFA9, ASAP3, TMEM39A, PCGF2, INPP1, GCNT3, NCKAP1L, ARID5B, PAFAH1B1, OXCT1, FAM110B, ZNF280C, TRAPPC3, USP22, GPBP1L1, BBS1, ESYT2, PTPRJ,
BIVM, AURKA, HSD17B11, UNC5CL, NXPE1, RAC1, MANF, TRPV4, GAREM1, H2AC17, LMLN, CSDC2, NOP14, CYP3A5, TFF1, CYP4A11, TMEM61, GSKIP, RUVBL2, ST8SIA1, CMPK1, ANKEF1, TBC1D23, DPEP1, TMEM45B,
RPS29, SLC26A3, MUC2, GHRHR, CCT7, XRN2, SERPINB6, TSC22D1, PLEKHA5, PCNX2, FAM50A, LGALS2, PHKA2, CLIP1, SRPRB, SMIM3, SCEL, PRKCZ, SPON2, COASY, HSPD1, PTK7, NR4A1, BTNL3, GUF1,
RPL3, PROM1, CFB, ANGPT2, POLR2J, HDAC5, GLS, AKR1A1, ORMDL3, MUCL3, RPS2, FA2H, CLIC5, ST13, IDH2, CIMAP1D, CYB5D2, RETREG1, VPS8, HADHB, TMEFF2, CXXC1, SPG11, RAB25, GNB3,
GIPR, PABPC1, RPS9, CKB, CUL3, DNAJC19, LPAR2, HACD4, SLC6A18, MICAL1, JDP2, UNC45A, SLC39A10, IGFBP4, AKR1C3, CKMT1B, GLDN, PRR15, ATP6V0D2, SELENBP1, CDC20, CLTC, BCAS3, SEC11A, TMEM267,
ALDOC, EIF4ENIF1, PGPEP1, ACVR2A, ACKR5, STUB1, SLC5A10, SYMPK, HDAC7, FKBP2, TSPAN33, SLC6A7, HDHD3, VPS26A, RPS15A, KCTD9, ASPHD1, MIS18BP1, MICAL2, CDK18, ARHGAP32, LIMA1, SLC37A4, ABLIM3, CBX4,
BLTP1, GTF3C2, TBC1D9B, AHRR, DNAJB12, PHF23, SLC12A8, SLC16A1, NIPSNAP2, RAN, HNF1B, PSTK, LITAF, COQ10A, TDG, MPZL3, DBR1, DMRT3, SLTM, FOS, RNASE2, FKBP8, SIDT1, ITPA, STK16,
SEL1L3, PGAP3, REN, ICOSLG, AOX1, GEMIN8, SMAP1, G3BP2, CLDN2, FPGT, KLHL24, OLFM4, ACTRT3, NOTUM, CD44, CWH43, IMPDH2, HOXB6, MAPKAPK3, ACOT7, AZGP1, EIF3E, LMO2, RNF186, CLCN3,
FBP2, NSMF, CRADD, MOCS1, GLUL, SH3D19, GALNT10, ATRIP, CBX8, PDE5A, RNH1, PRRC2C, BCLAF1, RPS6KA1, TMC4, TERF2IP, TMEM54, EPN3, ODAPH, PDE10A, WDR1, RSRC2, ALDOA, TRAPPC11, SLC25A39,
CLDN8, RTEL1, MAP4, ATF7IP, SLC25A3, CKMT1A, RAB23, ADAMTS5, CEP89, SLC41A3, APPL2, SGO2, BRD3, PLEKHB2, SPDL1, NPM1, B3GNT1, TDP2, CLEC18C, SIRT7, RPS18P12, ZMYND11, DRC3, SRP14, RHOA,
CA9, RELA, ADTRP, CDC40, ELOC, CAD, HAUS6, BTNL8, AHNAK2, DNAJB5, ATF7, FTSJ3, ROBO4, ZNF552, PLK1, TMEM223, ANXA7, KMT5B, PIMREG, NOP2, NPRL2, UBE2K, ATP5F1A, NIPSNAP1, LRRC66,
LEFTY1, C17orf78, HHLA2, PPIE, SNX2, LYPLA2, HSPA5, WDR13, RPL5, CAPRIN1, MTARC2, WDR77, TMEM187, ADGRE5, AADAC, SRSF9, CD109, CD59, FBXW5, GHDC, SLC5A12, H2AC15, SUMF1, CYP2B6, ADGRG1,
MUC12, SNORA29, NDE1, GALNT9, BPGM, THNSL2, C3orf52, RPL18, SNCG, C1QTNF1, CFLAR, GLB1L2, KCTD5, AGRN, BCL2L1, HSPG2, TMEM248, PLA2G15, FAU, MTERF1, RPS19, PPP1CC, WFDC1, STX12, AKAP1,
ITM2C, CRYAA, NBN, ELP6, MAP3K10, TSHZ1, CARF, RARG, GPRC5A, TSPAN1, ADGRG5, ANKZF1, CISH, NEK3, MFSD11, HSP90AB1, PLIN3, H2AC13, RNF167, DHRS3, UBE2V2, PRRC2B, DUSP18, PTGES, CTBP2,
TRIM15, PRDX2, GADD45GIP1, MAP3K9, SMS, LTB, NR2C1, CPE, HTR2B, ESRP1, SLC25A34, PYCR1, TMEM214, RAD17, EIF3K, CYP4F11, HEATR6, SMYD3, THOC5, CIDEC, LRG1, RAB17, SLU7, FOXH1, DDX24,
U2AF1L4, CRABP2, TADA3, SCFD2, CASP5, RNASE3, BRAF, WNT11, CXCR4, EXOC3, DPP4, ANXA13, DDOST, GATAD2A, DHX58, WSB1, RMC1, PLAAT3, RPS8, C8G, AHCY, TMX3, NFIB, ABHD17AP1, PTPN4,
ZCCHC10, DMAP1, ACOX2, PSEN2, FCGBP, CEACAM7, BCO1, AP3S2, ARHGEF10L, CAPN13, HNRNPF, ZC4H2, SLC35F2, MBOAT7, LMNA, CLPTM1L, CARS2, SLC47A2, IQGAP1, ACSL5, PPP2R1A, ZZZ3, PROC, PARP1, TRNAU1AP,
LARP4, MARS2, ZG16, WWOX, SPATA20, HSD17B2, TOR4A, MBNL2, GJB2, TBCD, TM2D3
